negative regulation of lymphocyte migration
Canis lupus familiaris, Gene Ontology annotations

Any process that stops, prevents or reduces the frequency, rate or extent of lymphocyte migration.

Identifier: GO:2000402
Parent terms: is a negative regulation of mononuclear cell migration; is a regulation of lymphocyte migration
Regulates: negatively regulates lymphocyte migration
Child terms with annotated genes: negative regulation of lymphocyte chemotaxis (2); negative regulation of T cell migration (3)
Aspect: biological process
Evidence codes: IBA biological aspect of ancestor; IEA electronic annotation

Genes annotated directly (3):
- ADTRP (androgen dependent TFPI regulating protein): involved in, IEA
- GCSAM (germinal center associated signaling and motility): involved in, IBA; IEA
- MIA3 (MIA SH3 domain ER export factor 3): involved in, IEA

Further genes annotated to more specific terms (5):
CD69, IL27RA, LRCH1, PADI2, KLRK1
